microRNA set: FZD6
Species: Homo sapiens
Database: miEAA, miRTarBase mature

microRNAs (115):
hsa-miR-101-3p hsa-miR-103a-3p hsa-miR-107 hsa-miR-125b-5p hsa-miR-1271-3p hsa-miR-1293 hsa-miR-130a-3p hsa-miR-130b-3p hsa-miR-132-3p hsa-miR-140-5p hsa-miR-144-3p hsa-miR-145-5p hsa-miR-1468-3p hsa-miR-15a-5p hsa-miR-15b-5p hsa-miR-16-5p hsa-miR-194-5p hsa-miR-195-5p hsa-miR-199a-5p hsa-miR-19a-3p hsa-miR-19b-3p hsa-miR-205-3p hsa-miR-20b-5p hsa-miR-21-5p hsa-miR-2113
hsa-miR-212-3p hsa-miR-301a-3p hsa-miR-301b-3p hsa-miR-302a-3p hsa-miR-302b-3p hsa-miR-302c-3p hsa-miR-302d-3p hsa-miR-302e hsa-miR-30a-3p hsa-miR-30d-3p hsa-miR-30e-3p hsa-miR-3138 hsa-miR-3180-5p hsa-miR-32-3p hsa-miR-32-5p hsa-miR-323a-5p hsa-miR-3529-3p hsa-miR-363-5p hsa-miR-3666 hsa-miR-3681-5p hsa-miR-369-3p hsa-miR-372-3p hsa-miR-373-3p hsa-miR-374a-5p hsa-miR-374b-5p
hsa-miR-374c-5p hsa-miR-376c-3p hsa-miR-379-3p hsa-miR-411-3p hsa-miR-424-5p hsa-miR-4276 hsa-miR-4291 hsa-miR-4295 hsa-miR-4468 hsa-miR-4483 hsa-miR-4506 hsa-miR-454-3p hsa-miR-4666a-3p hsa-miR-4712-5p hsa-miR-4760-5p hsa-miR-487a-5p hsa-miR-487b-5p hsa-miR-497-5p hsa-miR-5010-3p hsa-miR-5094 hsa-miR-5190 hsa-miR-5195-3p hsa-miR-519a-3p hsa-miR-519b-3p hsa-miR-519c-3p
hsa-miR-520a-3p hsa-miR-520b-3p hsa-miR-520c-3p hsa-miR-520d-3p hsa-miR-520e-3p hsa-miR-545-3p hsa-miR-548aj-5p hsa-miR-548aw hsa-miR-548c-3p hsa-miR-548f-5p hsa-miR-548g-5p hsa-miR-548x-5p hsa-miR-550a-3-5p hsa-miR-550a-5p hsa-miR-550b-2-5p hsa-miR-5582-3p hsa-miR-5585-3p hsa-miR-5692b hsa-miR-5692c hsa-miR-600 hsa-miR-655-3p hsa-miR-6745 hsa-miR-6756-5p hsa-miR-6766-5p hsa-miR-6806-5p
hsa-miR-6826-5p hsa-miR-6838-5p hsa-miR-6849-5p hsa-miR-6869-5p hsa-miR-7154-5p hsa-miR-7161-3p hsa-miR-770-5p hsa-miR-8060 hsa-miR-8061 hsa-miR-8062 hsa-miR-8081 hsa-miR-891b hsa-miR-92a-3p hsa-miR-92b-3p hsa-miR-935
